thyroid hormone mediated signaling pathway (GO:0002154)
Mus musculus, miEAA, GO Annotations indirect mature

microRNAs (8):
- mmu-miR-190a-5p
- mmu-miR-145a-5p
- mmu-miR-146a-5p
- mmu-miR-465b-5p
- mmu-miR-465a-5p
- mmu-miR-344b-3p
- mmu-miR-712-5p
- mmu-miR-465c-5p
